Organism: Homo sapiens
Source: Gene Ontology annotations
Aspect: cellular component
Evidence codes: IBA biological aspect of ancestor; IDA direct assay; IEA electronic annotation; ISS sequence or structural similarity

Genes annotated directly (10):
- ATP2B2 (ATPase plasma membrane Ca2+ transporting 2): located in, ISS
- DAGLA (diacylglycerol lipase alpha): located in, ISS; IEA
- GPER1 (G protein-coupled estrogen receptor 1): located in, ISS
- GRIA1 (glutamate ionotropic receptor AMPA type subunit 1): is active in, ISS | located in, IDA PMID:20434989
- ICAM5 (intercellular adhesion molecule 5): is active in, ISS PMID:23897576 | located in, IEA
- LRRC4C (leucine rich repeat containing 4C): is active in, ISS; IEA
- SHISA6 (shisa family member 6): is active in, IBA
- SHISA7 (shisa family member 7): is active in, IBA
- SHISA8 (shisa family member 8): is active in, IBA
- SHISA9 (shisa family member 9): is active in, IBA | located in, ISS; IEA

Genes annotated directly: located in, IEA (9):
- CLCN2 (chloride voltage-gated channel 2)
- SLC9A5 (solute carrier family 9 member A5)
- DDN (dendrin)
- KCNC3 (potassium voltage-gated channel subfamily C member 3)
- TACR3 (tachykinin receptor 3)
- TRPV1 (transient receptor potential cation channel subfamily V member 1)
- DRD1 (dopamine receptor D1)
- ATP6AP2 (ATPase H+ transporting accessory protein 2)
- PPP1R9B (protein phosphatase 1 regulatory subunit 9B)

GO term: dendritic spine membrane
The portion of the plasma membrane surrounding a dendritic spine.
Identifier: GO:0032591
Parent terms: is a neuron projection membrane; is a synaptic membrane; part of dendrite membrane; part of dendritic spine
Child terms with annotated genes: cytoplasmic side of dendritic spine plasma membrane (1)
